Organism: Mus musculus
Source: miEAA, miRTarBase mature

microRNAs (6):
- mmu-miR-466d-5p
- mmu-miR-466l-5p
- mmu-miR-466k
- mmu-miR-290a-5p
- mmu-miR-292a-5p
- mmu-miR-466i-5p

microRNA set: Nrbp2
